Organism: Homo sapiens
Source: miEAA, GO Annotations indirect mature

microRNAs (48):
hsa-let-7b-5p hsa-miR-1208 hsa-miR-124-3p hsa-miR-1286 hsa-miR-1307-3p hsa-miR-143-5p hsa-miR-155-5p hsa-miR-193b-3p hsa-miR-216b-3p hsa-miR-26b-5p hsa-miR-300 hsa-miR-3159 hsa-miR-32-5p hsa-miR-335-5p hsa-miR-342-3p hsa-miR-34a-5p hsa-miR-3606-3p hsa-miR-3622b-5p hsa-miR-367-5p hsa-miR-381-3p hsa-miR-423-3p hsa-miR-4423-5p hsa-miR-4638-5p hsa-miR-4652-3p hsa-miR-4695-3p
hsa-miR-4722-5p hsa-miR-4743-3p hsa-miR-505-3p hsa-miR-513a-3p hsa-miR-513c-3p hsa-miR-5585-3p hsa-miR-5586-3p hsa-miR-5693 hsa-miR-624-3p hsa-miR-627-3p hsa-miR-6499-3p hsa-miR-6501-5p hsa-miR-6511b-5p hsa-miR-6512-5p hsa-miR-6800-5p hsa-miR-6802-5p hsa-miR-6811-5p hsa-miR-6815-5p hsa-miR-6865-5p hsa-miR-6888-3p hsa-miR-744-3p hsa-miR-873-5p hsa-miR-98-5p

microRNA set: tRNA pseudouridine synthesis (GO:0031119)
